Gene set: ZBED2
Species: Homo sapiens
Database: Harmonizome dataset JASPAR Predicted Human Transcription Factor Targets 2025
Description: zinc finger, BED-type containing 2.  (NCBI Entrez Gene Database, 79413)
Link: https://ncbi.nlm.nih.gov/gene/79413
Set type: transcription factor
Association: target gene-transcription factor associations predicted using known transcription factor binding site motifs
Measurement: association by computational motif search

Genes (1668):
H4C15, SLC39A13-AS1, H3C7, ZNF701, ANXA2R, NOTCH2NLB, EOLA2, CREB1, KCNH8, LONP1, LDLR, SLC23A1, RAB3GAP1, VPS37B, LMNB2, POLR2E, ANTXR1, KRT2, ASDURF, PTGES2, RPP40, IL5RA, PIK3R2, ITPRIPL1, GTPBP8,
MRPL32, ILF2, STX1A, ATAT1, PSD4, ZNF436, TMED7, C1QTNF6, LINC02762, TUT1, LOC101928965, SBDS, EDNRB, FMR1, UGT2B17, ZNF449, CMPK2, RRAS2, GLIS1, PEX11G, ATPAF2, SPATA2, KLK13, GTF2IRD2B, RPL41,
SPNS1, AGPAT2, LIN9, BUB1, H2AC11, BOD1L1, ARMC10, MRPL37, UCHL5, FAR2, OR1F1, SLC39A5, CAMK2D, PAK1IP1, GJB2, NMI, H2BC4, USP48, MYOCOS, PRICKLE1, CYTH3, CLSTN1, MSRB1, CSNK2A2, PSMA7,
MRPS16, SLC27A4, TNS3, ELOF1, PPM1K, UMAD1, ZNF473, MRPL1, RBM39, CYB561A3, INTS10, RFK, ZNF239, SDE2, SAA2, RBM47, ACOT8, WSB2, PSMA2, TRIM62, IDH3G, EIF4A3, PSMD2, MBD4, PRKD2,
CSRP2, HSPA9, SLC2A5, MIB2, LDB2, NBPF10, DCAF11, SEC14L2, ATP6V0A2, CERS6, SYN3, RPH3AL, ARHGEF12, NPAT, CCDC186, LILRB4, TDRP, RIC3, HILPDA, SPANXN3, SPANXN2, KRT9, IZUMO1, KCMF1, RNASE4,
PYCARD, ZNF75D, CCNL1, HS3ST3B1, CCDC90B, CSNK1G1, PDAP1, BUD31, USP33, TIAM1, BTAF1, ELAVL2, MAPK8IP3, MRPS23, DNA2, TAX1BP1, TMED2, GID4, ZNF266, ZNF260, KRT5, CNOT1, TEX10, ZNF644, RUMY4,
BIN2, DDX42, ETFDH, NIPSNAP2, FAM149B1, MYL9, RBM41, NXF2, CBLN4, TPSB2, SH3BP5, SDF2, CORO7-PAM16, PPP6C, SIN3A, XRN1, F7, ARPP19, CCNC, TRAPPC8, ZNF674, ZSCAN5B, ESCO2, KYAT1, ZNF786,
ZNF292, FEM1C, CEBPG, ABCB5, RGS5, TMEM268, RPL12, LRSAM1, LZIC, NMNAT1, RAB3IP, TUT7, NF2, SLC38A1, DHDDS, CMYA5, USO1, ZNF83, ZNF106, FAM168B, MTHFD1, AP3S2, PTH2, FABP5, ZNF500,
BOLA2B, RORA, ANKRD13D, GSK3B, CATSPERD, TMEM184B, MRPL39, CCDC184, STAT3, PRMT6, UBE2J2, LMNA, MEX3A, DAZ1, MED4, LBR, BRIX1, NOP16, DUS1L, TRNT1, FUNDC1, MED23, ENPP3, STIL, CATSPERG,
SSU72, HDAC1, RINT1, L3MBTL2, TMEM35B, BRDT, ISY1-RAB43, BCS1L, ZNF347, GTF2H2, PKN1, MYBPC2, FANCM, FBXO41, DYNC2I2, SGMS2, SPIDR, TIMCC, POLR3B, GABRB1, GABRA4, GDF9, APOM, BAG6, SMG5,
PHF13, LYST, NLGN2, LRIG3, HNRNPA0, AKR1B10, NKX2-6, CD59, TRIO, UBE2L6, GOSR2, TASL, TOMM20, SGO2, FUCA2, GRAMD1A, MUL1, BROX, GTPBP6, SYF2, TIAL1, CREG2, ODAD1, SH3D19, CYP26B1,
IFT80, EIF5AL1, H2AZ2, PCMT1, LVRN, WDR83OS, ZNF285, EIF5, MEIKIN, PLSCR4, ZCCHC8, HERC3, EDEM3, PGAM5, FMNL3, RPS19, NAA38, TMUB2, CDC45, UFD1, FBXO46, PCSK1N, HDX, ACVR2A, MYO10,
FXR1, DNAAF3, HUWE1, EDARADD, MGMT, FN3K, ACRBP, CHCHD1, POLK, AZIN2, GPER1, PLCH1, VRK3, YIPF3, VOPP1, NIM1K, APOO, TMEM138, DCUN1D3, ERI2, B3GALNT2, CXXC1, TMEM205, KCNG1, RAB3D,
ATP5F1E, BCAR3, WFDC2, PTPRU, GJD3, COLEC12, GATB, DDX51, UBQLN1, UBR4, DSC3, APEX1, GALP, RPL18, SUPT20HL2, PMF1-BGLAP, RNF14, MYO1E, RBMX, ORC4, ZSWIM3, DCAF15, SDR9C7, HMOX2, SCML1,
CELA2B, ARHGDIB, OR7C2, NIFK, SND1, ZSCAN12, POLR1B, NDUFB7, RGPD1, GDF5, RTCB, PDZD2, MTO1, FDXR, CGAS, TARS1, RBX1, GRIN2B, SLC4A11, ZNF585A, COPB1, MANBAL, CRLF2, CDKL5, ZNF14,
LZTS1, DHRS7C, CLEC4C, ZKSCAN1, HENMT1, ELFN1, VPS39, MECP2, RDH16, EXOSC4, DLK2, TACC3, GML, ZNF207, CAPNS1, MSLN, MTFP1, NPRL2, MBL2, SFTA2, IL17C, PPP1R9B, CEP131, EOGT, BOK,
CUX2, KASH5, BICDL1, SPEM3, SGMS1, ACTN1, IL9R, SLC6A3, FPGT-TNNI3K, PRDX5, RPS4Y1, LHFPL1, CGN, TNFSF11, THADA, TRIM2, GRIK5, MMP12, CNTN6, RWDD3, IFT54, ANKRD17, PIGL, COLEC11, DGKZ,
CRCP, SKOR2, TOMM22, SFSWAP, TTPA, TTF1, TBC1D15, CACYBP, TMEM9, PEX39, NUGGC, POC1B-GALNT4, TVP23C-CDRT4, ATM, VSIG2, ENPP1, FOSL2, DNAJB12, DPEP3, SETD6, ZNF346, UIMC1, TIMM8A, POTEB3, DDX18,
NDUFB9, KRT76, GABRA1, DCT, DSTYK, RGS9BP, NBPF14, NUDT3, KCTD1, PHKA2, GOLGA6A, GTF2E2, FAM50A, POF1B, USP32, MYCN, SRPK1, WFDC11, PLIN3, TMEM220, RIN2, TMEM50A, RSRP1, CYYR1, IGFLR1,
CALHM5, OCM, TMC1, SENP1, LRRC37A3, HSD17B7, SMUG1, RNF207, PAX4, PPY, LY86, MICAL3, MED17, APP, STING1, RAPGEF5, DPH3, OXNAD1, PRR20E, CNGA4, FHIP1B, ZNF350, RUFY2, CHST10, PADI6,
TSLIG1, GPHN, MRFAP1L1, SLC25A21, TMEM168, RPL15, WDR36, MIX23, DNAAF11, SDR39U1, POTEE, ZNF726, ANG, FANCA, AP5B1, AK8, ARMCX6, LRRC42, INVS, ERP44, IFT25, HTR3C, NID1, FBXW9, PKIG,
CARNS1, ATIC, POLI, NIBAN3, ABCA1, RAD54L2, OCEL1, PM20D2, FBP1, PRAC1, CDK12, COX17, ALG8, APOOL, TMEM106B, ADGRB3, SYCP2, RIC8A, GGPS1, BET1L, RBSN, TNKS2, FIS1, YWHAE, TRIM14,
GPR139, PROM1, SFT2D1, DNAJC19, ING3, SKAP1, LHX1, RPL27A, PIGO, TRIM66, TRAPPC2, ANXA5, OFD1, PAX8, TMEM186, CPNE7, CDIP1, SNX5, CHST15, TLX1, HSD17B1, GCFC2, GNG4, TLX3, TEPSIN,
KLHL18, ACSBG2, DDX24, NFXL1, RNF139, ZNF287, IFI27L1, BBLN, MAFG, ADAMTS17, HTATSF1, IL20RA, ZBED4, DDX6, CTNND2, NUP54, TSR2, DENND1C, SNAPC5, CEP192, NUP98, ZBTB35, UBE2D2, FUT5, ZNF761,
GID8, PGAP2, N4BP1, GPATCH4, CNTN3, BRD8, DHX37, LNPEP, LSR, PTGER3, STK24, CLASRP, NOP2, ERICH5, KRTAP22-1, ZNF821, IMPDH2, SUPT6H, DROSHA, GPR6, RABEP1, SIRT4, IFITM2, YTHDF2, GRWD1,
MACC1, PRR29, THRAP3, KBTBD12, PAIP1, SPESP1, SOX2, ERBB3, FCGR2B, FCGR2C, TAF11, TWSG1, ADAM21, COX16, SYNJ2BP, SYNJ2BP-COX16, EXD3, SEC61G, NOXA1, AP1G1, SEC24A, SET, EMC4, ST3GAL6, NYX,
TP53BP2, FASTKD4, AHCY, TMEM200B, CDC42EP1, FNTA, IRF7, SMKR1, PARP4, DDX27, ZNF280C, CFAP61, PNPLA7, SSX2B, SPTY2D1, ZDHHC11B, CITED4, ZNF426, ZNF784, NUTM1, KRT13, TSC2, PDE6G, NOP10, RAB10,
HUS1B, ARMH3, ANKRD37, MEIG1, CD160, LRRN1, KLHL24, CLTC, IL31RA, PSPN, NUDT5, CDC123, SPATA31D4, SPATA31D3, TMEM18, DBF4B, ZNF564, PRKAG2, P2RY1, SLC35H1, IPO11, TUBG1, TNRC6B, GLG1, ABHD17C,
ALAD, FSTL1, SGCG, KMT2D, SRSF4, LRRC72, RRN3, KHDRBS1, SOX9, TRAPPC12, ZNF554, CCL3, WSCD2, PCMTD1, SRSF6, FAM8A1, CEBPZ, MYBBP1A, RNF115, NDUFAF7, RNF41, ZNF202, ZBTB12, NT5C3A, TAF11L7,
MICB, BRCA2, ZAR1L, AK7, DSN1, RNF152, ITSN2, CNOT12, WDR5B, CFAP95, GFY, FCHSD2, KRTCAP2, TRIM46, RHEB, HLCS, AP2B1, ZDHHC21, KXD1, ENDOG, TSC22D2, DUSP14, ASF1B, E2F3, ZFP3,
NDUFA1, RNF113A, RO60, PLD3, FRMPD3, OPHN1, MMRN2, TMEM171, NSMCE3, TMDD1, TEAD1, NFATC2IP, CORIN, TRIM15, ACTN4, ORM2, RAB27A, RNF122, FRAT1, PIAS2, RPL37, NCK1, MLLT11, UQCRC1, PIGB,
MAP1LC3A, PEX12, TSPO, PIGBOS1, TMEM80, DENND5B, ACADSB, IKZF5, NRP2, GTF3C3, TEFM, ADA, DCAF8, ZNF101, F11R, DOCK7, ZNF212, PLK3, CR1, TSEN15, FOXA1, CAPN5, MAGOHB, RNF138, ZNF487,
PRRC2A, EPB41L2, AP5Z1, B4GALT6, THRA, CNPY2, NEB, TLR9, THOC2, PRPF19, ZNF326, ID2, IQGAP2, ZNF416, VPS72, ZNF630, GNPDA1, NUCKS1, EEF1G, DAZ3, KRT10, NT5E, SYT4, STAG2, KISS1R,
PTRH2, FOXO6, ZNF534, DCLRE1C, SEMA4F, CPHXL2, ANGPTL4, SF3B1, PEMT, SMARCC1, SPRTN, PRIMPOL, UQCRQ, SRSF2, NXPH2, TAF1C, EIF4EBP1, FAM53B, EIF3A, SLC30A4, ZKSCAN5, ARFGAP2, BPGM, TRPC5, RTL4,
OSER1, TMEM79, ASAH1, ARSK, UBA7, BAX, SKIC3, NDUFA12, NDEL1, RBP7, WDR90, ATE1, MN1, IL6, NAGA, RBM28, SH3BGRL, ETV5, ELOVL3, CYBA, LRRC10B, ADI1, SLC41A2, ELOVL2, TRMO,
CKS2, CASP8AP2, CCDC86, TCEA1, BFAR, KL, CHRNA10, NTRK3, BTBD9, CERT1, ANKLE1, SLC30A1, TMSB4Y, CHIC2, ZNF273, H2BC5, BET1, MRGPRX1, CLCN3, RNF5, MED13, NEK1, REXO4, NUP43, DLGAP2,
GPC4, PRDM5, ERICH1, MTG2, ADAM23, MICU1, IRX2, PLD5, ZNF461, LRFN4, UBAP2, CYP20A1, PAX1, APBB2, ORC5, UBE2T, DIP2C, VWC2, COL6A3, HLA-DQA2, USP6, FHIP1A, SAAL1, COL12A1, RPL13A,
TRANK1, CCER1, ANAPC1, SUMO2, ZNF670, WDR74, CUL1, SETD9, FASTKD1, ZNF268, SLC17A5, KRTAP19-5, SNAP23, SAMD10, STK39, STN1, PMS2, AIMP2, VPS13C, ECI1, RSPO2, ZC2HC1A, DZIP3, CIP2A, SPATA17,
SLC35F6, NADSYN1, HNRNPU, MCTP1, RNF103-CHMP3, CENPA, NARS2, DHCR7, NIBAN1, SLC25A36, RHPN1, ITPKC, MYO9B, KDM5B, LRRC3C, HHIP, ZGPAT, DGAT2L6, PRAMEF13, NEUROD2, KIZ, SGK1, ZC3HAV1, GBX2, HAUS6,
TRAPPC14, NEK3, WBP4, ANP32A, ALLC, KCND3, POLG2, ELOB, ACYP2, DNAH7, PAPSS1, SDAD1, ZNF343, CCDC69, FTL, SLK, CXCR1, CERS3, PPP5C, DHRS7, PRKCG, PYDC1, RIDA, PLOD2, COL2A1,
ZCCHC3, ZNF331, GLOD4, MRM3, LUZP2, PCDH7, BRD9, NOC4L, OXR1, TRIP13, TMEM266, ZNF510, PDLIM1, PHF20, DALRD3, TMEM203, CUEDC1, ZNF134, WNT2B, ZKSCAN2, NDOR1, HOXD12, TBC1D3, TSSK2, DRAM2,
NIPSNAP3A, WASL, SLC12A9, SOAT2, DDX3X, C1QTNF9B, TBC1D3B, ANKRD36B, TBC1D3G, DOP1B, LINC02610, DUT-AS1, TBC1D3I, ZNF367, VSX1, GFOD1, TEX13A, TMEM267, CNPY4, USP30, MAP4K4, CD48, ASB1, IGSF9B, ARL3,
BCAT2, SCAF4, SFXN2, P3H1, ING1, ST20-MTHFS, PYM1, FUS, SHMT1, KPNB1, MOV10L1, NTAN1, ZFP36L2, INAFM2, GPR143, CRELD2, QDPR, OMA1, TRPC4, PABPC4, CXCR3, PSMD4, ERICH6, DNAJB14, TEX35,
SPAG6, SGK3, SLFN11, PCDHB16, NPIPB9, SLC22A8, FKBP8, DIPK2A, SMIM35, RAB3GAP2, PPT1, TMUB1, SCML2, TRAPPC13, PRPF39, SLC6A7, RPS15, KCNAB3, SHLD3, GARNL3, SLC7A9, CRTC2, LRRC1, GSTO2, SBNO1,
TUBGCP3, ZNF382, TEX22, IFNGR2, EFCAB7, VGLL2, HNRNPK, GATAD2A, RTN4, ARL5A, WDR81, FSTL3, MPP2, LGR4, PSEN2, CREBBP, ITGA1, SDR42E2, PXMP2, PMM1, PELO, CDK3, TRIP11, MTHFSD, KAT5,
ZNF384, ZC3H3, CT45A8, U2AF1L4, COX7A2L, CCDC77, HMGCS2, CSNK1G2, RNF19A, RASGEF1B, MSH4, R3HDM4, EYA3, CCDC82, KDM5A, TMC8, UMODL1, CCL8, VEPH1, OSGIN1, JRKL, ARMC8, OTOA, NEMP1, MBTD1,
S100A10, NOG, BIN1, PROB1, MLLT1, PTPRK, LTBP3, ZFAND5, EID2B, SLCO5A1, CNOT9, DNPEP, NR2C2AP, PIK3R3, DPYSL3, SLCO4A1, SVBP, RAD54B, COX6C, TMEM64, SPEG, DIRAS2, PTPRM, RPL29, VIRMA,
SEM1, ZNF213, GDPD4, KBTBD3, GTF2A1, ANAPC13, SIRT7, PNMA5, GSN, ZNF197, TEKT3, SULF2, CLHC1, SECISBP2, EMC1, TIFAB, BLMH, RCAN2, LDAF1, CIMIP1, JMJD8, ARMC7, PTPMT1, ALG5, MRPS17,
TRIM6-TRIM34, PCDH15, CHI3L2, GTF3C5, PIK3IP1, PAFAH1B3, MMP7, GALNT18, OR10T2, KIF23, TSC22D4, IL17RE, FGD2, HABP2, PUF60, BPIFA2, SECTM1, FAM43A, TRPA1, UQCC4, KPLCE, OR5BS1, RCC2, EIF3CL, MYL6B,
SBNO2, ZC3H18, UBA6, POLR3D, TIGD7, CEP250, IMP4, RCSD1, MCM6, CDKN2C, MARCHF11, NLGN1, TMED10, SNX4, AP4E1, KRT81, WAPL, MTCL3, ATAD2, AHSG, NTAQ1, GRAP2, KCNE4, DPF3, ALKAL1,
CLIC1, ANKLE2, ZC3H4, DYRK1A, SEMA6B, MUC3B, FAM133B, EHMT1, HSD11B1, TSLIG3C, KRT1, NUFIP1, MYL12B, SPHK2, AFF1, MTERF1, GPALPP1, CCNYL1B, FAM76A, PTGIS, SRRM2, FZD9, CEP76, UPF3A, TBC1D20,
WBP1, NTNG2, FAM161B, RPP21, KHNYN, KLF12, MAP1S, CTSK, USP11, SCNN1D, EFHD1, ARHGAP27, ARHGAP24, BTBD16, MSI2, RPS3A, SLC35G6, TMEM145, DAO, ARID4B, SH2B2, MSH6, TAF11L14, HIGD2A, B3GNT3,
HHEX, TMED9, POLR3E, CYB5D1, UBE3A, PLEKHG1, CHERP, NUP62CL, DNAAF6, CPEB1, OTP, SSRP1, SATL1, SRRM5, UBFD1, LRRC45, SGCE, POLRMT, GTPBP4, ZNF711, ARHGAP32, ABCF3, SH2D5, EARS2, NDUFAB1,
IFFO1, SUV39H2, ILF3, WDR75, PPP2CB, ERP29, NLRP4, MAML3, KCTD20, PXT1, PRKAB2, SLC25A48, HSPA13, RPP14, PRDX4, TMEM39B, LCN12, RFXAP, HTD2, SRD5A1, ZEB1, HOXD3, TCTN3, NSUN2, DEFB127,
DRGX, OXTR, HEXB, USP29, MVP, CCNT2, S100P, WIPF2, MOCOS, ROPN1, CHMP5, FAM209A, NUS1, ERCC5, TMEM68, EVA1B, DMD, ACRV1, TSPAN32, FZD1, SKP1, IPO4, S100A5, NAB1, GLS2,
ADAMTS7, ZACN, CRYAB, OR4N2, DTX2, CMAS, MS4A5, KNOP1, OR2B8, SYNE1, VTI1B, PPP4C, YIPF1, SP8, RIMKLA, NHERF1, MEPCE, P4HTM, DNAJA3, FAM221B, PAX7, INO80E, APBA3, SMC4, CDKL4,
SLC25A30, AMMECR1, NDUFA5, LAP3, GNG5B, CHDH, PER1, NOL6, BLOC1S6, LPO, XCL2, LY6E, GOLGA8B, RGPD5, CA10, CSMD3, ATP11B, ZNF76, UTP4, EZH1, USP53, PNISR, ACOT1, GJC3, TNR,
RSPRY1, RORB, POTEC, SMOX, WNT5B, HACD3, VLDLR, ARRDC2, OLIG2, SRSF3, GAPVD1, RGS22, GYG2, EMID1, HRNR, GPX4, PSME3IP1, PPP1R2B, MICOS13, DUSP29, PBXIP1, NELL1, ATP5MC2, INPP1, BASP1,
PRDM9, CAB39L, PRR22, SIRT6, CDH4, NPNT, BEST1, FMO3, PIMREG, CRPPA, POU2AF3, DHRS11, PRPF31, SSX3, SLC27A2, FOXN3, SNTA1, MBOAT7, SPICE1, USP7, TSNAXIP1, ALOX15, VMO1, ARL9, RPL7A,
MED22, AVPI1, MPZ, ZDHHC1, CEP89, B3GNT4, FN3KRP, HOXA10, HOXA10-HOXA9, UBE2F, PRPH2, RPS29, ATAD5, ZSCAN2, VWC2L, SLC37A3, FAM168A, CDCA4, STK4, PTPRA, COPS2, LILRB1, DUSP12, COX7B, ARMH4,
PGGT1B, MUC20, RPL26L1, TPBG, CD200, PXDNL, OR51B2, NIBAN2, MRPS2, NR4A3, ZNF691, CES2, SERTAD1, CIAO2B, BCLAF3, MARCHF3, HRAS, TMEM87A, BBS1, ARAF, RSBN1L, FAM219B, NOP14, GRK4, NR2E1,
ABCC6, TPBGL, INO80C, MRPL30, ACSL6, STX12, KCNQ5, PSMB7, KANSL1L, EMX2, CIART, ZNF205, AGK, APMAP, ZNF777, GKN1, BCL2L12, FBXO38, DIO3, AFG3L2, CLN5, COMMD9, ZNF813, TAF2, SNRPA,
SLC17A3, CHD4, TMEM121, YOD1, OR2D3, OR8J1, RDM1, ENOX2, SPANXN5, PPP6R3, SLC25A28, PFKFB4, KRT77, SLC16A7, RPS10, FXYD6-FXYD2, TIMD4, PBRM1, TNIK, TYW1, RPS10-NUDT3, MANEA, ZNF34, ZNF615, PSMC2,
KRT23, MINDY2, LENEP, FZD7, CPSF4L, JMJD7, FLOT2, DHX34, JMJD7-PLA2G4B, DNAJC16, PLBD1, ZNF707, AKIRIN2, SMYD5, SEPSECS, BYSL, LINGO2, NAIP, C3, DCAF10, BMP6, KNG1, TMEM26, FGGY, SPDYE16,
SDCCAG8, AZIN1, HOXA3, PLAU, KCTD6, DHRS2, ZNF100, MED24, RBBP4, RAB37, H2BC12L, SPMIP3, FANCG, ANKRD6, INTS8, CSNK1E, PPARGC1A, POLR1D, ALDH1B1, PTDSS1, MTERF3, GGNBP2, CCDC169-SOHLH2, HARBI1, ACAA2,
STPG1, ITM2C, RAB19, DAZAP1, PDGFRA, NUAK2, INTS2, SMIM44, SGPP1, RASAL3, FEZF2, SLC35E1, ANKRD34C, FRS3, TOMM6, PRCC, RHOB, ZBTB2, STK26, CNOT10, MRPL13, METRN, POTEF, MTBP, CYP2E1,
MOCS1, HLTF, ABCF2, ZNF284, H2BC6, PRR32, CHIT1, OR7G3, POTEI, SRP9, UBE2E1, SLC35D4, SPANXA2, ADAMTSL1, COLGALT1, NUBPL, CYP4F11, AKAP1
